Gene set: MP_ABNORMAL_CELL_NUCLEUS_MORPHOLOGY
Species: Mus musculus
Database: MSigDB 2026.2.Mm, Mammalian Phenotype Ontology
Description: any structural anomaly of a membrane-bounded organelle of eukaryotic cells in which chromosomes are housed and replicated; in most cells, the nucleus contains all of the cell's chromosomes except the organellar chromosomes, and is the site of RNA synthesis and processing, but in some species, or in specialized cell types, RNA metabolism or DNA replication may be absent
Exact source: MP:0003111

Members (231):
Rad54l, Agfg1, Nabp2, Nectin2, Gpx5, Hdac8, Mad2l1bp, Dcaf17, Ptpn11, Plpp7, Cdkn1a, Zpbp, Tert, Gadd45a, Rbm19, Galnt3, Chchd10, Nipbl, Ccer1, Rtel1, Tpx2, Btrc, Dlec1, Sik3, Pml,
Map9, Kat8, Ttyh1, Fmr1, Atad5, Neat1, Krt17, Iqcg, Pelo, Ercc6l, Lmna, Noc3l, Pds5b, Hells, Cetn1, Styxl1, Cdca8, Ccdc87, Epb41l5, Spata46, Bub1b, Hipk4, Glrx3, Ercc1, Ccdc42,
Tent5c, Rimbp3, Ada, H3f3b, Pif1, Fshr, Parp11, Spag4, Coil, Tor1aip1, Cenpa, Golga2, Cep131, Fus, Fancc, Cep57, Sec23ip, Chaf1a, Fbxo24, Trp63, Cbs, Polr1b, Fzr1, Gmcl1, Trp53bp1,
Birc5, Brip1, Cdk5rap2, Anp32b, Pot1a, Sgo1, Nek7, Arhgap1, Gopc, Spart, Ccp110, Cdk1, Ccdc136, Aurka, Chek1, Rnf43, Ewsr1, Zmpste24, Spi1, Brca2, Cep290, Dkc1, Hormad1, Ube2b, Cdx2,
Rab10, Mad2l1, Daxx, Atm, Septin12, Mcm4, Tm9sf5, Slx4, Ddx11, Cenpc1, Tnp2, Csnk2a2, Mcm8, Lmnb1, Cdc25a, Espl1, Fanca, Rad21l, Top3b, Swsap1, Ica1l, Kat6a, Katnb1, Cep63, Kmt2e,
Mad1l1, Borcs6, Pik3r2, Pfn1, Pdcl2, Plk1, Htt, Mecp2, Actl7b, Plk3, Brca1, Bub1, Rb1, Lztfl1, Kcnd3, Pick1, Mcph1, Bub3, Grn, Cdc14a, Dguok, Sirt1, Sirt2, Dido1, Dnase1l2,
Hus1, Kif22, Cdc20, Ankrd31, Ten1, Fen1, Chek2, Cep55, Mbd1, Tnp1, Spast, Trim24, Zpr1, Apc, Slc9a8, Pold3, Trp73, Nsmce2, Spdya, Pinx1, Slc4a1, Lbr, AU040320, Cep72, Ercc4,
Col1a1, Tdp2, Lemd3, Tgfbi, Hook1, Recql, Oga, Aurkc, Gmnn, Usp44, Cep135, Bmi1, Topors, Tor1a, Ranbp2, Spmap2, Aurkb, Rpl38, Emg1, Terc, Dot1l, Ccdc157, Vps13b, Ctnnd1, Pfn4,
Rae1, H1f7, Krt8, Stag1, Vcpip1, Spag17, Lats2, Ctc1, Neil2, Gata1, Abraxas2, Klf14, Sumo1, Pfn3, Henmt1, Nepro, Syne2, Dclre1a, Trp53, Fhl5, Tinf2, Acrbp, Prm2, Mcm2, Ccdc38,
Dna2, Mcm9, Fancf, Tyr, Spem2, Fan1
